# IgG immunoglobulin complex

Organism: Mus musculus
Source: Gene Ontology annotations
Aspect: cellular component
Evidence codes: IBA biological aspect of ancestor; ISO sequence orthology

A protein complex composed of two identical immunoglobulin heavy chains of an IgG isotype and two identical immunoglobulin light chains, held together by disulfide bonds. An IgG immunoglobulin complex may be embedded in the plasma membrane or present in the extracellular space, in mucosal areas or other tissues, or circulating in the blood or lymph.

Genes annotated directly: part of, ISO (7):
- Ighg (Immunoglobulin heavy chain (gamma polypeptide))
- Ighg1 (immunoglobulin heavy constant gamma 1 (G1m marker))
- Ighg2a (immunoglobulin heavy constant gamma 2A)
- Ighg2b (immunoglobulin heavy constant gamma 2B)
- Ighg2c (immunoglobulin heavy constant gamma 2C)
- Ighg3 (Immunoglobulin heavy constant gamma 3)
- Igkc (immunoglobulin kappa constant)

Genes annotated directly: part of, IBA (4):
Igll1 Iglc1 Iglc3 Iglc2

Identifier: GO:0071735
Parent terms: is a immunoglobulin complex
